# MSapppa

Organism: Caenorhabditis elegans
Source: Alliance of Genome Resources curated wild-type expression

embryonic cell

Genes expressed here (3):
- egl-18 (Putative transcription factor egl-18): (Nematoda Life Stage, in situ reporter) PMID:11532911
- elt-6 (Transcription factor elt-6): (Nematoda Life Stage, in situ reporter) PMID:11532911
- hlh-2 (Helix-loop-helix protein hlh-2): (Nematoda Life Stage, immunohistochemistry) PMID:9187144

Identifier: WBbt:0006042
Parent terms: is a embryonic cell
